WD40-repeat domain binding
Homo sapiens, miEAA, miRPathDB GO Molecular function mature

microRNAs (4):
- hsa-miR-149-5p
- hsa-miR-34a-5p
- hsa-miR-5100
- hsa-miR-8066
